Organism: Drosophila melanogaster
Source: FlyEnrichr library GO Biological Process GeneRIF Predicted zscore
Set type: genes predicted for the term from their co-expression with genes already linked to it

Genes (11):
- Cdk5 (Cyclin-dependent kinase 5)
- DIP2 (DISCO Interacting Protein 2)
- Fak (Focal adhesion kinase)
- Hem (HEM-protein)
- Klp64D (Kinesin-like protein at 64D)
- l(2)gd1 (lethal (2) giant discs 1)
- Mkk4 (MAP kinase kinase 4)
- Rab2 (Rab2)
- RabX4 (RabX4)
- Sec6 (Secretory 6)
- Zyx (Zyxin)

Gene set: response to glucose (GO:0009749)
